Compounds and their targets, DGIdb
Organism: Homo sapiens
Each line gives the genes, then the name.

TACR1 (agonist; GuideToPharmacology) -> [SAR9,MET(O2)11]SP
TACR1 (agonist; GuideToPharmacology) -> SUBSTANCE P-(6-11)
TACR1 (agonist; GuideToPharmacology) -> SUBSTANCE P-OME
TACR1 (agonist; GuideToPharmacology) -> PHYSALAEMIN
TACR1 (agonist; GuideToPharmacology) -> NEUROPEPTIDE-γ
TACR1 (agonist; GuideToPharmacology) -> [125I]SP (HUMAN, MOUSE, RAT)
TACR1 (agonist; GuideToPharmacology) -> NEUROPEPTIDE K
TACR1 (agonist; GuideToPharmacology) -> SUBSTANCE P-(4-11)
TACR1 (agonist; GuideToPharmacology) -> PHYLLOMEDUSIN
TACR1 (agonist; GuideToPharmacology) -> [3H]SP (HUMAN, MOUSE, RAT)
TACR1 (agonist; GuideToPharmacology) -> SEPTIDE
TACR1 (agonist; GuideToPharmacology); TACR2 (agonist; GuideToPharmacology); TACR3 (agonist; GuideToPharmacology) -> NEUROKININ B
TACR1 (inhibitor; ChEMBL) -> DNK333
TACR1 (inhibitor; ChEMBL) -> FOSNETUPITANT CHLORIDE HYDROCHLORIDE
TACR1 (inhibitor; ChEMBL) -> ROLAPITANT HYDROCHLORIDE
TACR1 (inhibitor; ChEMBL, DTC, GuideToPharmacology, TEND, TTD, TdgClinicalTrial); UGT2B7 (PharmGKB) -> APREPITANT
TACR1 (inhibitor; ChEMBL, DTC, GuideToPharmacology, TdgClinicalTrial) -> CASOPITANT
TACR1 (inhibitor; ChEMBL, GuideToPharmacology) -> EZLOPITANT
TACR1 (inhibitor; ChEMBL, GuideToPharmacology) -> FOSAPREPITANT
TACR1 (inhibitor; ChEMBL, GuideToPharmacology, TTD) -> SERLOPITANT
TACR1 (inhibitor; ChEMBL, GuideToPharmacology, TTD) -> TRADIPITANT
TACR1 (inhibitor; ChEMBL, GuideToPharmacology, TdgClinicalTrial) -> VOFOPITANT
TACR1 (inhibitor; ChEMBL, TTD) -> BURAPITANT
TACR1 (inhibitor; ChEMBL, TTD) -> FIGOPITANT
TACR1 (inhibitor; ChEMBL, TTD) -> ORVEPITANT
TACR1 (inhibitor; ChEMBL, TTD) -> VESTIPITANT MESYLATE
TACR1 (inhibitor; DTC, GuideToPharmacology, TdgClinicalTrial) -> VESTIPITANT
TACR1 (inhibitor; GuideToPharmacology) -> R116031
TACR1 (inhibitor; GuideToPharmacology) -> CP 99994
TACR1 (inhibitor; GuideToPharmacology) -> R-486
TACR1 (inhibitor; GuideToPharmacology) -> L760735
TACR1 (inhibitor; GuideToPharmacology) -> ZD6021
TACR1 (inhibitor; GuideToPharmacology) -> TAK-637
TACR1 (inhibitor; GuideToPharmacology) -> L-703,606
TACR1 (inhibitor; GuideToPharmacology) -> RP67580
TACR1 (inhibitor; GuideToPharmacology) -> BEFETUPITANT
TACR1 (inhibitor; GuideToPharmacology) -> [125I]L703,606
TACR1 (inhibitor; GuideToPharmacology) -> IMNOPITANT
TACR1 (inhibitor; GuideToPharmacology) -> [18F]SPA-RQ
TACR1 (inhibitor; GuideToPharmacology) -> NOLPITANTIUM
